Organism: Danio rerio
Source: Gene Ontology annotations
Aspect: molecular function
Evidence codes: IBA biological aspect of ancestor; IEA electronic annotation; ISS sequence or structural similarity

Genes annotated directly (1):
- aspnat: enables, IEA; ISS; IBA

GO term: L-aspartate N-acetyltransferase activity
Catalysis of the reaction: L-aspartate + acetyl-CoA = N-acetyl-L-aspartate + CoA + H+.
Identifier: GO:0017188
Synonyms: acetyl-CoA:L-aspartate N-acetyltransferase activity; aspartate N-acetyltransferase activity
Parent terms: is a L-amino-acid N-acetyltransferase activity
